Structure: neuroblast NB4-1
Species: Drosophila melanogaster
Database: Alliance of Genome Resources curated wild-type expression
Description: Neuroblast that delaminates at S3 in the medial column and produces the transverse nerve motor neuron, as well as a variety of interneurons (Schmid et al., 1999). In the embryo, one of these cells can be found in each hemisegment from S1-A9 (Birkholz et al., 2013; Urbach et al., 2016). In the larva, it resumes proliferation in all thoracic segments (Lacin and Truman, 2016). The neurons that develop from this neuroblast after larval hatching form postembryonic lineage 14 (Lacin and Truman, 2016).
Identifier: FBbt:00001397
Synonyms: lineage 14 neuroblast; lineage NB4-1 neuroblast; NB 14; neuroblast 14; neuroblast NB4-1
Parent terms: is a stage 3 neuroblast; is a segmentally-repeated neuroblast

Genes expressed here (9):
- cas (castor): (embryonic stage, RNA in situ) PMID:1339340; (embryonic stage 11, immunohistochemistry) PMID:11071757; 1 more
- Dr (Drop): (larval stage, immunohistochemistry) PMID:26975248; (embryonic stage, immunohistochemistry) PMID:26975248
- klu (klumpfuss): (embryonic stage 11, immunohistochemistry) PMID:9192868
- per (period): (embryonic stage 17, in situ reporter) PMID:20558325; (embryonic stage 16, in situ reporter) PMID:20558325
- svp (seven up): (embryonic stage 11, in situ reporter) PMID:1295739; (embryonic stage 10, in situ reporter) PMID:1295739
- tap (target of Poxn): (embryonic stage 11, RNA in situ) PMID:8954743; (embryonic stage 10, RNA in situ) PMID:8954743
- unc-4 (unc-4): (embryonic stage, immunohistochemistry) PMID:26975248
- unpg (unplugged): (embryonic stage 11, in situ reporter) PMID:1295739; (larval stage, in situ reporter) PMID:26975248; 1 more
- vnd (ventral nervous system defective): (embryonic stage 11, RNA in situ) PMID:9832512
